Disease: hand, foot and mouth disease
Species: Rattus norvegicus
Database: Alliance of Genome Resources disease annotations
Description: A viral infectious disease that results in infection located in skin, has material basis in Enterovirus A (Enterovirus alphacoxsackie), which are transmitted by contaminated fomites, and transmitted by contact with nose and throat secretions, saliva, blister fluid and stool of infected persons. The infection has symptom fever, has symptom poor appetite, has symptom malaise, has symptom sore throat, has symptom painful sores in the mouth, and has symptom skin rash on the palms of the hands and soles of the feet.
Identifier: DOID:10881
Synonyms: Hand, Foot, Mouth Disease; HFMD; vesicular stomatitis and exanthem
Parent terms: is a Coxsackievirus Infections; is a viral infectious disease
Evidence codes: IEA electronic annotation

Associated genes (2):
- Actb (actin, beta): marker via orthology, IEA based on ACTB (Hsa)
- Ren (renin): implicated via orthology, IEA based on REN (Hsa)
